microRNA set: XRN2
Species: Homo sapiens
Database: miEAA, TransmiR Transcription factors precursor

microRNAs (2):
- hsa-mir-5087
- hsa-mir-4485
